Organism: Aspergillus nidulans FGSC A4
Source: Gene Ontology annotations
Aspect: biological process
Evidence codes: IEA electronic annotation

Genes annotated directly (2):
- sidA: involved in, IEA
- sidC (nonribosomal siderophore peptide synthase SidC): involved in, IEA

GO term: ferrichrome biosynthetic process
The chemical reactions and pathways resulting in the formation of a ferrichrome. Ferrichromes are any of a group of growth-promoting Fe(III) chelates formed by various genera of microfungi. They are homodetic cyclic hexapeptides made up of a tripeptide of glycine (or other small neutral amino acids) and a tripeptide of an N'acyl-N4-hydroxy-L-ornithine.
Identifier: GO:0031169
Synonyms: ferrichrome anabolism; ferrichrome biosynthesis; ferrichrome formation; ferrichrome synthesis
Parent terms: is a hydroxymate-containing siderophore biosynthetic process
Child terms with annotated genes: ferricrocin biosynthetic process (1)
